# negative regulation of cell-substrate adhesion (GO:0010812)

Organism: Rattus norvegicus
Source: miEAA, GO Annotations indirect mature

microRNAs (5):
rno-miR-133a-5p, rno-miR-141-3p, rno-miR-29b-3p, rno-miR-34a-3p, rno-miR-34a-5p
